Gene set: LMBRD1
Species: Homo sapiens
Database: Harmonizome dataset Pathway Commons Protein-Protein Interactions
Description: LMBR1 domain containing 1. This gene encodes a lysosomal membrane protein that may be involved in the transport and metabolism of cobalamin. This protein also interacts with the large form of the hepatitis delta antigen and may be required for the nucleocytoplasmic shuttling of the hepatitis delta virus. Mutations in this gene are associated with the vitamin B12 metabolism disorder termed, homocystinuria-megaloblastic anemia complementation type F.[provided by RefSeq, Oct 2009] (NCBI Entrez Gene Database, 55788)
Link: http://www.ncbi.nlm.nih.gov/gene/55788
Set type: interacting protein
Association: protein-protein associations from low-throughput or high-throughput protein-protein interaction data
Measurement: association by data aggregation

Genes (2):
- UBC (ubiquitin C)
- HNRNPC (heterogeneous nuclear ribonucleoprotein C)
